GO term: nuclear retinoic acid receptor binding
Species: Danio rerio
Database: Gene Ontology annotations
Description: Binding to a nuclear retinoic acid receptor, a ligand-regulated transcription factor belonging to the nuclear receptor superfamily.
Identifier: GO:0042974
Synonyms: RAR binding
Parent terms: is a nuclear receptor binding
Aspect: molecular function
Evidence codes: IBA biological aspect of ancestor; IEA electronic annotation; ISS sequence or structural similarity

Genes annotated directly (4):
- cnot1 (CCR4-NOT transcription complex, subunit 1): enables, ISS
- lrif1 (ligand dependent nuclear receptor interacting factor 1): enables, IEA
- med1 (mediator complex subunit 1): enables, IBA
- med1l (mediator complex subunit 1-like): enables, IBA
